Nocardia otitidiscaviarum: curated Gene Ontology annotations
Source: UniProt-GOA
Evidence codes: IPI physical interaction

identical protein binding (molecular function, GO:0042802)
- notIR (NotI restriction endonuclease): enables, IPI with UniProtKB:Q2I6W2 PMID:18400177
